Cell type: MSN_207, allen brain
Species: Homo sapiens
Database: Human Reference Atlas ASCT+B tables
Located in: basal forebrain
Organ: allen brain
References: Siletti, Kimberly et al. 2022. "Transcriptomic diversity of cell types across the adult human brain." bioRxiv. https://doi.org/10.1101/2022.10.12.511898; https://doi.org/10.1101/2022.10.12.511898

Gene markers (3):
DRD2 MME LINC01378
